ZNF143 (Homo sapiens): relations recorded in MSigDB transcription factor motif sets

ZNF143 has its expression controlled by ESRRA; ETS2; FOXO4; GTF2A1; GTF2A2; HNF1A; MAZ; MEF2A; PAX2; PAX4; PAX5; PBX1; PTF1A; SP1; YY1; ZHX2.